# MYL6

Organism: Homo sapiens
Source: Harmonizome dataset Pathway Commons Protein-Protein Interactions
Set type: interacting protein
Association: protein-protein associations from low-throughput or high-throughput protein-protein interaction data
Measurement: association by data aggregation

myosin, light chain 6, alkali, smooth muscle and non-muscle. Myosin is a hexameric ATPase cellular motor protein. It is composed of two heavy chains, two nonphosphorylatable alkali light chains, and two phosphorylatable regulatory light chains. This gene encodes a myosin alkali light chain that is expressed in smooth muscle and non-muscle tissues. Genomic sequences representing several pseudogenes have been described and two transcript variants encoding different isoforms have been identified for this gene. [provided by RefSeq, Jul 2008] (NCBI Entrez Gene Database, 4637)

Genes (2187):
AAK1, AARS1, ABCC3, ABCD3, ABCE1, ABCF1, ABHD16A, ABL1, ABLIM1, ABLIM3, ABO, ACACA, ACACB, ACAD11, ACADM, ACADVL, ACAT1, ACER3, ACLY, ACO2, ACOT13, ACOX1, ACP1, ACSL4, ACSL5,
ACSM2B, ACSS2, ACTA1, ACTA2, ACTB, ACTBL2, ACTC1, ACTG1, ACTG2, ACTN1, ACTN3, ACTN4, ACTR1A, ACTR1B, ACTR2, ACTR3, ADAMTSL4, ADAR, ADD1, AFDN, AFG3L2, AGFG1, AGL, AGO1, AGO2,
AGR2, AHCY, AHNAK, AHSG, AIFM1, AIMP1, AIMP2, AKAP8, AKAP9, AKR1C1, AKR7A2, AKT1, ALB, ALDH18A1, ALDH1B1, ALDH2, ALDH3A2, ALDH8A1, ALDH9A1, ALDOA, ALDOC, ALKBH7, ALYREF, AMPD1, ANAPC10,
ANAPC5, ANK2, ANKFY1, ANKRD17, ANP32A, ANP32B, ANPEP, ANXA1, ANXA11, ANXA2, ANXA3, ANXA4, ANXA5, ANXA6, ANXA7, AP1B1, AP1G2, AP2A1, AP2A2, AP2B1, AP2M1, AP2S1, AP3B1, AP3B2, AP3D1,
AP3S1, APEX1, APLP1, APMAP, APOBEC3B, APOBEC3C, APOL2, APRT, ARAF, ARAP1, ARCN1, ARF1, ARF4, ARF5, ARF6, ARFGEF2, ARG1, ARHGAP1, ARHGAP17, ARHGAP21, ARHGAP32, ARHGDIB, ARHGEF1, ARHGEF10L, ARHGEF11,
ARHGEF12, ARHGEF6, ARHGEF7, ARL1, ARL2, ARL8B, ARPC1A, ARPC2, ARPC3, ARPC4, ARPC5, ARPC5L, ARR3, ARRB1, ARRB2, ARSB, ASAH1, ASB2, ASF1A, ASH2L, ASNS, ASS1, ATAD3A, ATF2, ATG12,
ATG14, ATG16L1, ATG2A, ATG3, ATG4B, ATG5, ATG7, ATP1A1, ATP1B3, ATP2A2, ATP2A3, ATP2B1, ATP2B2, ATP2B3, ATP2B4, ATP5F1A, ATP5F1B, ATP5F1C, ATP5ME, ATP5MG, ATP5PO, ATP6V1A, ATP6V1B2, ATP6V1C1, ATP6V1E1,
ATP6V1H, ATP9A, ATXN2L, AURKA, AURKB, AXIN1, AZI2, BABAM2, BACH1, BACH2, BAG2, BAG6, BAIAP2L1, BASP1, BAZ1A, BCAP31, BCAS2, BCKDHA, BCL7C, BCLAF1, BECN1, BET1, BICD1, BLVRB, BMP2K,
BOLA2, BPNT1, BRD8, BRI3BP, BRIX1, BROX, BSG, BSN, BUB3, BYSL, BZW1, BZW2, C11ORF48, C11orf58, C18orf32, C1orf35, C1QBP, CAB39L, CACNA1A, CACNA1B, CACNA1C, CACNA1D, CACNA1E, CACNA2D2, CACNA2D3,
CACNB1, CACNB2, CACNB3, CACNB4, CACNG2, CACNG4, CACYBP, CAD, CALCOCO2, CALD1, CALM1, CALML5, CALR, CALU, CAMK1D, CAMK2D, CAMK2G, CAMKK2, CAMSAP3, CAND1, CANX, CAP1, CAPG, CAPN1, CAPN5,
CAPNS1, CAPRIN1, CAPZA1, CAPZA2, CAPZB, CARM1, CASP10, CASP3, CAT, CATSPER1, CATSPER2, CATSPER3, CATSPER4, CATSPERB, CATSPERD, CATSPERG, CAVIN1, CBL, CBLB, CBR1, CBR3, CBS, CBX3, CCAR1, CCDC106,
CCDC22, CCDC59, CCM2L, CCT2, CCT3, CCT4, CCT5, CCT6A, CCT7, CCT8, CD2AP, CD4, CD44, CD46, CD59, CD63, CD81, CD9, CDC16, CDC23, CDC42, CDC42BPB, CDC5L, CDCA4, CDCP1,
CDK1, CDK13, CDK2, CDK3, CDK4, CDK7, CELF2, CENPF, CEP55, CES2, CFL1, CFL2, CGN, CHAF1A, CHCHD3, CHD4, CHLSN, CHM, CHMP2A, CHMP4B, CHUK, CIRBP, CKAP4, CKAP5, CKB,
CLASP1, CLASP2, CLCF1, CLDN3, CLIC1, CLIC2, CLIC5, CLINT1, CLNS1A, CLTA, CLTB, CLTC, CLTCL1, CNBP, CNGA1, CNGB1, CNN1, CNN2, CNOT1, CNOT12, CNP, CNTRL, COA5, COASY, COBLL1,
COG1, COG4, COG6, COIL, COL1A1, COLGALT1, COMMD5, COMT, COPA, COPB1, COPB2, COPE, COPG1, COPG2, COPRS, COPS2, COPS3, COPS4, COPS5, COPS6, COPS7A, COPS7B, COPS8, COPZ1, COQ8A,
CORO1B, CORO1C, COX5B, COX6C, COXFA4, CPNE1, CPNE8, CPSF6, CPSF7, CPT1A, CRKL, CS, CSE1L, CSK, CSN2, CSNK1A1, CSNK1A1L, CSNK2A1, CSNK2B, CST4, CSTA, CSTB, CTNNA1, CTNNB1, CTNND1,
CTPS1, CTSA, CTSB, CTSD, CTTN, CUL1, CUL2, CUL3, CUL4A, CUL5, CUTA, CWC15, CWC27, CYC1, CYCS, CYFIP1, CYFIP2, CYP2C8, CYP4Z2P, DAB2, DAPK3, DARS1, DAZAP1, DBN1, DCD,
DCTN2, DDB1, DDOST, DDR1, DDX1, DDX17, DDX18, DDX20, DDX21, DDX27, DDX39A, DDX39B, DDX3X, DDX3Y, DDX41, DDX42, DDX47, DDX5, DDX50, DDX54, DDX6, DECR1, DEK, DES, DGAT2L7P,
DGKE, DGKG, DGKH, DGKZ, DHRS2, DHX15, DHX16, DHX30, DHX9, DIAPH1, DIMT1, DIS3, DKC1, DLAT, DLD, DLGAP4, DLST, DMD, DNAAF5, DNAH2, DNAH3, DNAJA1, DNAJA2, DNAJB1, DNAJB11,
DNAJB9, DNAJC10, DNAJC13, DNAJC7, DNAJC9, DNM1L, DNM2, DNMT1, DNTTIP1, DOCK1, DOCK5, DOK1, DOK6, DPM3, DPY30, DRG1, DSC1, DSC2, DSG1, DSP, DST, DSTN, DTYMK, DUT, DYNC1H1,
DYNC1I2, DYNC1LI1, DYNC1LI2, DYNLL1, DYNLL2, EBNA1BP2, ECH1, ECPAS, EDC4, EEF1A1, EEF1A1P5, EEF1A2, EEF1B2, EEF1D, EEF1E1, EEF1G, EEF2, EFHD2, EFTUD2, EGFR, EHD1, EHD4, EIF1B, EIF2A, EIF2AK4,
EIF2B1, EIF2B2, EIF2B3, EIF2B4, EIF2B5, EIF2S1, EIF2S3, EIF3A, EIF3B, EIF3C, EIF3D, EIF3E, EIF3F, EIF3G, EIF3H, EIF3I, EIF3K, EIF3L, EIF3M, EIF4A1, EIF4A2, EIF4A3, EIF4B, EIF4E, EIF4G1,
EIF4G2, EIF4G3, EIF4H, EIF5, EIF5A, EIF5A2, EIF5AL1, EIF5B, EIF6, EIPR1, ELAVL1, ELMO1, ELP6, EMD, EMG1, EML4, ENO1, ENO2, EP400, EPB41, EPB41L1, EPB41L2, EPB41L3, EPB41L5, EPCAM,
EPDR1, EPN1, EPPK1, EPRS1, EPS15, EPS15L1, ERH, ERLIN1, ERLIN2, ERO1A, ERP29, ESR1, ESR2, ESS2, ESYT1, ESYT2, ETF1, EWSR1, EXOC3, EXOC4, EXOSC10, EXOSC4, EXOSC9, EZR, F7,
FAM120A, FAM91A1, FANCD2, FANCI, FARS2, FARSA, FARSB, FASN, FAU, FBL, FBXO22, FBXO32, FCGBP, FCHO2, FCSK, FDFT1, FEN1, FER, FERMT3, FH, FIG4, FIP1L1, FIS1, FKBP1B, FKBP4,
FLCN, FLG, FLG2, FLII, FLNA, FLNB, FLNC, FLOT1, FLOT2, FLYWCH1, FMR1, FN1, FNIP1, FNTA, FNTB, FSCN1, FTSJ3, FUBP1, FUBP3, FUS, FXR2, G3BP1, G3BP2, G6PD, GABARAP,
GABARAPL1, GABARAPL2, GAK, GALE, GANAB, GAPDH, GAR1, GART, GATAD2A, GBE1, GCC2, GCN1, GDI1, GDI2, GEMIN4, GEMIN5, GET3, GET4, GFAP, GIGYF1, GIPC1, GLMN, GLP1R, GLRX3, GLS,
GLUD1, GLUD2, GLYR1, GMFB, GMPS, GNAI2, GNAI3, GNB1, GNB2, GNB3, GNB4, GNE, GNL2, GNL3, GNL3L, GOLGA2, GOLGA3, GOLGA4, GOLGA7, GOLGB1, GP1BB, GPA33, GPC6, GPN1, GPRC5A,
GRB2, GRIPAP1, GRPEL1, GRWD1, GSK3A, GSK3B, GSN, GSPT1, GSTK1, GSTM1, GSTM3, GSTO1, GSTP1, GTF2B, GTF2I, GTF3C1, GTF3C2, GTF3C3, GTF3C4, GTF3C5, GTPBP4, GTSE1, GYG1, GYS1, H1-1,
H1-10, H1-2, H1-3, H1-4, H1-5, H1-6, H2AC1, H2AC13, H2AC19, H2AC21, H2AC4, H2AX, H2AZ2, H2BC11, H2BC12L, H2BC13, H2BC17, H2BC21, H2BC3, H2BC7, H2BC9, H3-4, H3C2, H4C6, HACD3,
HADHA, HADHB, HBA2, HBE1, HBG1, HBG2, HCFC1, HCFC2, HDAC1, HDAC2, HDAC6, HDLBP, HEATR4, HELLS, HEY1, HIKESHI, HIP1, HIP1R, HK1, HK2, HLA-A, HLA-B, HMGA1, HMGB1, HMGB2,
HMMR, HNF4A, HNRNPA0, HNRNPA1, HNRNPA1L2, HNRNPA2B1, HNRNPA3, HNRNPAB, HNRNPC, HNRNPCL1, HNRNPD, HNRNPDL, HNRNPF, HNRNPH1, HNRNPH2, HNRNPH3, HNRNPK, HNRNPL, HNRNPM, HNRNPR, HNRNPU, HNRNPUL1, HOXA9, HOXB9, HOXC8,
HOXC9, HP1BP3, HPRT1, HR, HRNR, HSD17B10, HSD17B12, HSD17B3, HSD17B4, HSP90AA1, HSP90AA2P, HSP90AB1, HSP90B1, HSPA1B, HSPA1L, HSPA4, HSPA5, HSPA6, HSPA7, HSPA8, HSPA9, HSPB1, HSPD1, HSPE1, HSPG2,
HSPH1, HTATSF1, HTR3A, HTR3B, HTR3C, HTR3D, HTRA1, HUWE1, IARS1, IDI1, IDS, IER3IP1, IFIT5, IFRD1, IGF2BP1, IGF2BP2, IGF2BP3, IGF2R, IGHA1, IGHG1, IGHG2, IGHM, IGKC, IGKV1-5, IGKV4-1,
IKBKE, IKBKG, IL20RA, ILF2, ILF3, ILK, IMMT, IMPDH2, INA, INPPL1, INTS1, IPO4, IPO5, IPO7, IQGAP1, IQGAP2, IQGAP3, IRF3, IRS4, IST1, ITGA2, ITGA3, ITGA4, ITGA5, ITGA6,
ITGAV, ITGB1, ITGB4, ITGB5, ITPR1, ITPR2, ITPR3, ITSN2, IWS1, JUN, JUP, KANK2, KARS1, KATNAL2, KBTBD6, KCNAB1, KCTD3, KCTD9, KDM3B, KEAP1, KHDRBS1, KHSRP, KIDINS220, KIF2A, KIF2C,
KIF3A, KIF5A, KIF5B, KLC1, KLC4, KLF16, KNTC1, KPNA2, KPNB1, KRAS, KRI1, KRT1, KRT10, KRT13, KRT14, KRT15, KRT16, KRT17, KRT18, KRT19, KRT2, KRT24, KRT3, KRT31, KRT32,
KRT33B, KRT4, KRT5, KRT6A, KRT6B, KRT6C, KRT7, KRT75, KRT76, KRT77, KRT78, KRT8, KRT80, KRT81, KRT82, KRT85, KRT9, KTN1, KYAT3, LACTB, LAD1, LAMB1, LAMB2, LAMP1, LAP3,
LARP1, LARP4, LARP4B, LARS1, LAS1L, LASP1, LBR, LCK, LCP1, LDHA, LDHAL6A, LDHB, LENG1, LEO1, LETM2, LGALS1, LGALS3BP, LGALS4, LGALS7B, LGMN, LIMA1, LIMS1, LMNA, LMNB1, LMO7,
LONP1, LPCAT2, LRBA, LRP11, LRPPRC, LRRC1, LRRC47, LRRC57, LRRC59, LRRFIP1, LRRFIP2, LRRK2, LSM12, LSM14A, LSM2, LSM3, LTN1, LUC7L2, LUC7L3, LUZP1, LUZP2, LYAR, LYPLA2, LYZ, MACF1,
MACROH2A1, MAD1L1, MAGED2, MAP1B, MAP2K6, MAP3K1, MAP3K11, MAP3K14, MAP3K3, MAP3K7, MAP4, MAP7, MAP7D2, MAPK1, MAPK14, MAPK3, MAPK8, MAPKAPK2, MAPRE1, MARCKS, MARCKSL1, MARK2, MARK3, MARK4, MARS1,
MATR3, MAZ, MBNL1, MCAM, MCCC1, MCCC2, MCM2, MCM3, MCM4, MCM5, MCM6, MCM7, MCOLN1, MCOLN2, MCOLN3, MDH2, MDM2, MDN1, MED1, MED12, MED13, MED14, MED16, MED17, MED23,
MED24, MED27, MED30, MED4, MED8, MELK, MEMO1, MIDEAS, MIF, MINPP1, MKI67, MLEC, MLH1, MLLT1, MME, MMS19, MOB1A, MOB4, MOGS, MOV10, MPP1, MPRIP, MRE11, MROH1, MRPL12,
MRPL13, MRPL19, MRPL43, MRPL44, MRPL45, MRPS15, MRPS2, MRPS21, MRPS22, MRPS23, MRPS27, MRPS28, MRPS31, MRPS34, MRPS5, MRPS6, MRPS9, MRTO4, MSANTD4, MSH2, MSH5, MSH6, MSI2, MSN, MSX1,
MTA2, MTDH, MTHFD1, MTHFD2, MTREX, MUC13, MUC2, MVB12A, MVP, MX1, MYBBP1A, MYDGF, MYH10, MYH11, MYH13, MYH14, MYH4, MYH7, MYH7B, MYH9, MYL1, MYL12A, MYL12B, MYL4, MYL6B,
MYLK, MYLK2, MYO18A, MYO1A, MYO1B, MYO1C, MYO1D, MYO1E, MYO1F, MYO3B, MYO6, MYOCD, MZT2B, NAA10, NAA15, NACA, NADSYN1, NAP1L1, NAP1L4, NAPA, NAPG, NARS1, NAT1, NAT10, NBPF8,
NBR1, NCAPG, NCBP1, NCCRP1, NCF4, NCKAP1, NCLN, NCOA3, NCOA7, NCOR1, NDFIP2, NDRG1, NDUFA2, NDUFA5, NDUFA9, NDUFB4, NDUFS1, NDUFS3, NDUFS8, NDUFV2, NEBL, NECAP2, NEDD4, NEFH, NEFM,
NEK9, NEXN, NHP2, NIF3L1, NIPSNAP1, NIPSNAP2, NISCH, NKRF, NKTR, NME1, NME2, NME2P1, NME4, NOLC1, NOMO2, NONO, NOP10, NOP2, NOP53, NOP56, NOP58, NPM1, NQO1, NQO2, NRBF2,
NRIP1, NSF, NSMAF, NSUN2, NT5C3B, NTPCR, NUAK1, NUCLEOLIN, NUDC, NUDT1, NUDT21, NUFIP2, NUMA1, NUP107, NUP133, NUP153, NUP155, NUP160, NUP188, NUP205, NUP210, NUP214, NUP50, NUP88, NUP93,
NXF1, OAT, OGT, OLA1, ORAI1, OSBP, OXSR1, P2RX1, P4HB, PA2G4, PABPC1, PABPC1L, PABPC3, PABPC4, PABPC5, PABPN1, PAFAH1B2, PAFAH1B3, PAICS, PAK5, PAN2, PARP1, PARP12, PARVA, PAWR,
PBRM1, PC, PCBD1, PCBP1, PCBP2, PCBP3, PCCA, PCCB, PCM1, PCMT1, PCNA, PDAP1, PDCD10, PDCD5, PDCD6, PDCD6IP, PDCD7, PDE4D, PDHA1, PDHB, PDIA3, PDIA4, PDIA6, PDLIM5, PDLIM7,
PDPK1, PDXK, PELP1, PES1, PFKFB2, PFKFB3, PFKL, PFKM, PFKP, PFN1, PFN2, PGAM1, PGAM2, PGAM4, PGAM5, PGK1, PGM3, PHACTR4, PHB1, PHB2, PHF5A, PHGDH, PHKA2, PI4KA, PICALM,
PIGK, PIK3C2A, PIK3C3, PIK3CA, PIK3CB, PIK3CG, PIK3R1, PIK3R2, PIK3R3, PIK3R4, PIM1, PIN1, PINX1, PIP, PIP4K2C, PITPNB, PKM, PKN1, PKN2, PKP1, PKP3, PLA1A, PLA2G4A, PLAA, PLCB3,
PLCD3, PLEC, PLEK2, PLIN3, PLOD1, PLOD3, PLPP2, PLS1, PLS3, PLXNB2, PMS2, PNP, POF1B, POLD1, POLR1A, POLR1B, POLR1C, POLR1E, POLR1F, POLR1G, POLR2A, POLR2C, POLR2E, POLR2G, POM121,
POP1, POTEKP, PPA1, PPIA, PPIB, PPID, PPIF, PPIH, PPIL1, PPL, PPM1A, PPM1B, PPP1CA, PPP1CB, PPP1CC, PPP1R12A, PPP1R9B, PPP2CA, PPP2CB, PPP2R1A, PPP2R1B, PPP2R2A, PPP2R2B, PPP3CA, PPP4C,
PPP5C, PPP6R3, PPRC1, PRC1, PRDX1, PRDX2, PRDX3, PRDX4, PRDX5, PRDX6, PREPL, PRKAA1, PRKAA2, PRKAB1, PRKAB2, PRKACA, PRKAG1, PRKAG2, PRKCA, PRKCB, PRKCD, PRKCI, PRKCSH, PRKDC, PRKRA,
PRMT1, PRMT5, PROSER2, PRP4K, PRPF19, PRPF3, PRPF31, PRPF38B, PRPF39, PRPF4, PRPF40A, PRPF6, PRPF8, PRPH, PRPS2, PRRC1, PRRC2C, PRSS1, PSD4, PSIP1, PSMA1, PSMA2, PSMA3, PSMA4, PSMA5,
PSMA6, PSMA7, PSMB1, PSMB2, PSMB3, PSMB4, PSMB5, PSMB6, PSMC1, PSMC2, PSMC3, PSMC4, PSMC5, PSMC6, PSMD1, PSMD11, PSMD12, PSMD13, PSMD2, PSMD3, PSMD4, PSMD5, PSMD6, PSMD9, PSME3,
PSMG1, PSMG2, PTBP1, PTBP3, PTCD3, PTCH2, PTER, PTGDS, PTGES2, PTGES3, PTGFRN, PTGS2, PTK2B, PTMA, PTP4A2, PTPN1, PTPN11, PTPN23, PTPRH, PTTG1IP, PUF60, PUM1, PURA, PURB, PWP1,
PXN, PYCR1, PYCR2, PYGB, QARS, QKI, QPCT, R3HCC1, RAB10, RAB11A, RAB11B, RAB11FIP5, RAB12, RAB14, RAB15, RAB1A, RAB21, RAB23, RAB2A, RAB2B, RAB33B, RAB35, RAB39A, RAB5A, RAB5B,
RAB5C, RAB6A, RAB7A, RAB8A, RAB8B, RABAC1, RABL6, RAC1, RAC2, RAC3, RACGAP1, RACK1, RAD23B, RAE1, RAI14, RALB, RALY, RAN, RANBP1, RANBP2, RANBP6, RANGAP1, RAP1B, RAP2B, RAPGEFL1,
RARS1, RAVER1, RBBP4, RBBP6, RBBP7, RBFOX2, RBM10, RBM12, RBM14, RBM25, RBM28, RBM3, RBM34, RBM39, RBM4, RBM43, RBM47, RBM7, RBMX, RBMXL1, RBMXL2, RCBTB1, RCC1, RCC2, RCN2,
RDX, RECQL4, RER1, RFC1, RFC2, RFC4, RGS3, RHOA, RHOB, RHOC, RHOG, RIGI, RIMS2, RIPK3, RMDN3, RNH1, RNPC3, RO60, ROCK1, ROCK2, RPA1, RPA2, RPF2, RPL10, RPL10A,
RPL10L, RPL11, RPL12, RPL13, RPL13A, RPL13AP3, RPL14, RPL15, RPL17, RPL18, RPL18A, RPL19, RPL21, RPL22, RPL23, RPL23A, RPL24, RPL26, RPL27, RPL27A, RPL28, RPL29, RPL3, RPL30, RPL31,
RPL32, RPL35, RPL35A, RPL36, RPL36A, RPL36AL, RPL37A, RPL38, RPL3L, RPL4, RPL5, RPL6, RPL7, RPL7A, RPL8, RPLP0, RPLP0P6, RPLP1, RPLP2, RPN1, RPN2, RPRD1A, RPRD1B, RPS10, RPS11,
RPS12, RPS13, RPS14, RPS15, RPS15A, RPS16, RPS17, RPS18, RPS19, RPS19BP1, RPS2, RPS20, RPS21, RPS23, RPS24, RPS25, RPS26, RPS27, RPS27L, RPS28, RPS29, RPS3, RPS3A, RPS4X, RPS4Y1,
RPS5, RPS6, RPS6KA1, RPS6KA3, RPS6KA4, RPS6KA6, RPS7, RPS8, RPS9, RPSA, RPTN, RRAS, RRBP1, RRP1, RRP12, RRP1B, RSL1D1, RSU1, RTCA, RTCB, RTN4, RTRAF, RUBCN, RUBCNL, RUVBL1,
RUVBL2, RYR1, RYR2, RYR3, S100A10, S100A11, S100A16, S100A2, S100A6, S100A7, S100A8, S100A9, SACK1D, SAFB, SAFB2, SAG, SAMHD1, SAR1A, SAR1B, SARNP, SARS1, SART3, SCAP, SCIN, SCN1A,
SCP2, SCRIB, SCYL2, SDC3, SDCBP, SDHA, SDHB, SEC16A, SEC22B, SEC23A, SEC23B, SEC24A, SEC24B, SEC24C, SEC31A, SEC61A1, SEC61B, SEH1L, SELENBP1, SEMG2, SENP3, SEPTIN11, SEPTIN2, SEPTIN7, SEPTIN9,
SERBP1, SERPINB1, SERPINB13, SERPINB2, SERPINB3, SERPINB4, SERPINB6, SERPINE1, SERPINF1, SERPINH1, SERTAD4, SET, SETD3, SF1, SF3A1, SF3A2, SF3A3, SF3B1, SF3B2, SF3B3, SF3B4, SF3B5, SFN, SFPQ, SFXN1,
SGO2, SGPL1, SGTA, SH3GL2, SH3GLB1, SH3GLB2, SHC1, SHMT2, SHOC2, SHROOM3, SIK2, SIK3, SIN3A, SIPA1, SIPA1L2, SKA1, SKA2, SKA3, SLC1A5, SLC25A1, SLC25A11, SLC25A12, SLC25A13, SLC25A22, SLC25A23,
SLC25A3, SLC25A4, SLC25A5, SLC25A6, SLC27A4, SLC2A1, SLC2A14, SLC2A3, SLC3A2, SLC7A1, SLC7A6, SLFN5, SLIRP, SLK, SMAP1, SMAP2, SMARCA4, SMARCA5, SMARCB1, SMARCC2, SMC1A, SMC4, SMCHD1, SMG1, SMN2,
SMTN, SMU1, SNAP23, SNAP29, SND1, SNRNP200, SNRNP35, SNRNP70, SNRPA, SNRPA1, SNRPB, SNRPC, SNRPD1, SNRPD2, SNRPD3, SNRPE, SNRPF, SNRPG, SNU13, SNX1, SNX2, SNX3, SORBS1, SOS1, SPECC1,
SPECC1L, SPIN1, SPIN3, SPINDOC, SPOUT1, SPR, SPRR1B, SPTAN1, SPTBN1, SPTBN2, SPTLC1, SQOR, SQSTM1, SRBD1, SRI, SRM, SRP14, SRP19, SRP54, SRP68, SRP72, SRP9, SRPK1, SRPK2, SRRM1,
SRRM2, SRRT, SRSF1, SRSF10, SRSF2, SRSF3, SRSF5, SRSF6, SRSF7, SRSF9, SSB, SSBP1, SSR1, SSR4, SSRP1, ST13, ST13P4, STAP2, STARD10, STAT1, STAT3, STAT5B, STAU1, STBD1, STIM1,
STIP1, STK10, STK3, STK31, STK38, STK38L, STK4, STMN1, STOM, STON2, STRAP, STRN3, STX3, STX4, STX7, STXBP3, STXBP5, SUB1, SUGP2, SUMO2, SUPT16H, SUPT5H, SURF4, SURF6, SUZ12,
SVIL, SYK, SYNCRIP, SYNGAP1, SYNGR2, SYNPO, TAB1, TACSTD2, TAF15, TAGLN, TAGLN2, TALDO1, TANK, TAOK2, TARDBP, TARS1, TBC1D15, TBC1D2B, TBK1, TBKBP1, TBL2, TCERG1, TCOF1, TCP1, TECPR1,
TECR, TENM3, TERF2, TEX10, TF, TFAM, TFCP2, TFG, TFRC, TGM1, TGM2, TGM3, THEM6, THOC1, THOC2, THOC6, THRAP3, TIA1, TIAL1, TIMM44, TIMM50, TIMM9, TK1, TKFC, TKT,
TLN1, TMED10, TMED2, TMED9, TMEM109, TMEM160, TMOD3, TMPO, TMSB4X, TMX1, TNFRSF1A, TNIK, TNK1, TNK2, TNPO1, TNPO2, TNRC6B, TNRC6C, TOGARAM1, TOMM34, TOMM70, TOP1, TOP2A, TOP2B, TOPBP1,
TOR1AIP1, TP53, TP53BP1, TP53I3, TPCN1, TPCN2, TPD52, TPI1, TPM1, TPM2, TPM3, TPM4, TPR, TPRG1L, TPT1, TRA2A, TRAF6, TRAP1, TRAPPC3, TRDN, TRIM21, TRIM23, TRIM24, TRIM28, TRIM33,
TRIP11, TRIP12, TRPA1, TRPC1, TRPC3, TRPC4, TRPC4AP, TRPC5, TRPC6, TRPC7, TRPM1, TRPM2, TRPM3, TRPM6, TRPM7, TRPM8, TRPV1, TRPV2, TRPV3, TRPV4, TRPV5, TRPV6, TSGA10, TTC21B, TTC39B,
TTC9C, TTLL12, TTN, TUBA1A, TUBA1B, TUBA1C, TUBA3C, TUBA4A, TUBA8, TUBB, TUBB1, TUBB2A, TUBB3, TUBB4A, TUBB4B, TUBB6, TUBG1, TUFM, TXN, TXN2, TXNDC5, TYMS, U2AF1, U2AF2, U2SURP,
UACA, UBA1, UBA52, UBAP2L, UBB, UBC, UBD, UBE2L3, UBE2M, UBE2N, UBE2NL, UBE2O, UBE3C, UBL5, UBN1, UBQLN1, UBQLN2, UBR3, UBR4, UBR5, UBTF, UBXN1, UCK2, UGDH, ULK3,
UNC45A, UPF1, UPF2, UQCRC1, UQCRC2, USO1, USP10, USP15, USP18, USP24, USP39, USP41P, USP45, USP46, UTP18, UTP3, UVRAG, VAC14, VAMP8, VAPA, VARS1, VASP, VAT1, VAV2, VAV3,
VCAM1, VCL, VCP, VDAC1, VDAC2, VDAC3, VHL, VIM, VMAC, VPS13D, VPS26A, VPS28, VPS35, VPS41, VPS4A, VPS4B, VPS51, VPS52, VPS53, VSNL1, VTA1, VTN, WASF1, WASF2, WASHC2C,
WASHC3, WASHC4, WBP2, WDR1, WDR11, WDR18, WDR26, WDR36, WDR41, WDR45B, WDR48, WDR5, WDR6, WDR62, WDR77, WDR82, WEE1, WIPI1, WNK1, WNK4, WRNIP1, XPO1, XPO4, XPO5, XPO7,
XPOT, XRCC5, XRCC6, XRN2, YAE1, YARS1, YBEY, YBX1, YBX3, YES1, YIPF1, YKT6, YLPM1, YME1L1, YTHDC2, YTHDF2, YWHAB, YWHAE, YWHAG, YWHAH, YWHAQ, YWHAZ, ZC3H18, ZC3HAV1, ZCCHC8,
ZER1, ZFP91, ZFR, ZMAT5, ZNF512B, ZNF638, ZNF768, ZRANB2, ZSWIM9, ZW10, ZWILCH, ZYX

Link: http://www.ncbi.nlm.nih.gov/gene/4637
